4-aminobutyrate:2-oxoglutarate transaminase activity
Pseudomonas aeruginosa PAO1, Gene Ontology annotations

Catalysis of the reaction: 2-oxoglutarate + 4-aminobutanoate = L-glutamate + succinate semialdehyde.

Identifier: GO:0034386
Parent terms: is a transaminase activity
Aspect: molecular function
Evidence codes: IEA electronic annotation

Genes annotated directly (1):
- PA0266 (5-aminovalerate aminotransferase DavT): enables, IEA
